# voltage-gated calcium channel activity involved in cardiac muscle cell action potential

Organism: Mus musculus
Source: Gene Ontology annotations
Aspect: molecular function
Evidence codes: IDA direct assay; IEA electronic annotation; ISO sequence orthology; ISS sequence or structural similarity

Enables the transmembrane transfer of a calcium ion by a voltage-gated channel across the plasma membrane of a cardiac muscle cell that contributes to the depolarization phase of an action potential. A voltage-gated channel is a channel whose open state is dependent on the voltage across the membrane in which it is embedded.

Genes annotated directly (3):
- Cacna1c (calcium channel, voltage-dependent, L type, alpha 1C subunit): contributes to, ISS (occurs in cardiac atrium); ISO | enables, IDA (occurs in cardiac muscle cell) PMID:32109384; ISS; ISO
- Cacna1d (calcium channel, voltage-dependent, L type, alpha 1D subunit): enables, IEA
- Cacnb2 (calcium channel, voltage-dependent, beta 2 subunit): contributes to, ISS (occurs in cardiac atrium); IEA; ISO

Further genes annotated to more specific terms (1):
- Cacna2d1 (calcium channel, voltage-dependent, alpha2/delta subunit 1)

Identifier: GO:0086007
Parent terms: is a voltage-gated calcium channel activity
Child terms with annotated genes: voltage-gated calcium channel activity involved in AV node cell action potential (2); voltage-gated calcium channel activity involved in bundle of His cell action potential (1); voltage-gated calcium channel activity involved SA node cell action potential (1)
